Organism: Homo sapiens
Source: DisGeNET, all sources
Class: Disease or Syndrome

Score 0.3 or more (3):
- CBS (cystathionine beta-synthase)
- MTRR (5-methyltetrahydrofolate-homocysteine methyltransferase reductase)
- LOC102724560 (cystathionine beta-synthase like)

Score 0.1 to 0.3 (7):
- MTHFR (methylenetetrahydrofolate reductase)
- MTR (5-methyltetrahydrofolate-homocysteine methyltransferase)
- MMACHC (metabolism of cobalamin associated C)
- MMADHC (metabolism of cobalamin associated D)
- PRDX1 (peroxiredoxin 1)
- ABCD4 (ATP binding cassette subfamily D member 4)
- LMBRD1 (LMBR1 domain containing 1)

Score below 0.1, mostly text-mined (29):
F5, SERPINC1, FBN1, AAVS1, ALDH7A1, BCHE, DDC, F3, F8, GOT1, GOT2, SERPIND1, HRG, LEP, LOX, MAT1A, ATXN3, MMUT, PAEP, PLG, PROC, SCD, TFPI, TH, THBD,
TYR, VWF, PEMT, PGR-AS1

Disease: Homocystinuria
UMLS: C0019880
